Gene list: Acute Megakaryocytic Leukemias
Species: Homo sapiens
Database: Enrichr library DisGeNET
Set type: genes associated with a disease
Resource: https://www.disgenet.org

Genes (121):
- A4GALT (alpha 1,4-galactosyltransferase (P1PK blood group))
- ABCB1 (ATP binding cassette subfamily B member 1)
- ABCG2 (ATP binding cassette subfamily G member 2 (JR blood group))
- ABL1 (ABL proto-oncogene 1, non-receptor tyrosine kinase)
- AHR (aryl hydrocarbon receptor)
- AKT1 (AKT serine/threonine kinase 1)
- ANGPT1 (angiopoietin 1)
- ANK1 (ankyrin 1)
- ANPEP (alanyl aminopeptidase, membrane)
- APCS (amyloid P component, serum)
- APOC1 (apolipoprotein C1)
- APOC2 (apolipoprotein C2)
- AURKA (aurora kinase A)
- BCL10 (BCL10 immune signaling adaptor)
- BCL2L1 (BCL2 like 1)
- BCR (BCR activator of RhoGEF and GTPase)
- BIRC5 (baculoviral IAP repeat containing 5)
- CALM1 (calmodulin 1)
- CALM2 (calmodulin 2)
- CALM3 (calmodulin 3)
- CBFA2T3 (CBFA2/RUNX1 partner transcriptional co-repressor 3)
- CBS (cystathionine beta-synthase)
- CCDC28A (coiled-coil domain containing 28A)
- CCR7 (C-C motif chemokine receptor 7)
- CD34 (CD34 molecule)
- CD36 (CD36 molecule (CD36 blood group))
- CD38 (CD38 molecule)
- CD8A (CD8 subunit alpha)
- CDA (cytidine deaminase)
- CMPK1 (cytidine/uridine monophosphate kinase 1)
- CSF1R (colony stimulating factor 1 receptor)
- CSF2 (colony stimulating factor 2)
- CXCL9 (C-X-C motif chemokine ligand 9)
- CXCR4 (C-X-C motif chemokine receptor 4)
- DLC1 (DLC1 Rho GTPase activating protein)
- DLK1 (delta like non-canonical Notch ligand 1)
- DYRK1A (dual specificity tyrosine phosphorylation regulated kinase 1A)
- EPO (erythropoietin)
- EPOR (erythropoietin receptor)
- ERG (ETS transcription factor ERG)
- ESPL1 (extra spindle pole bodies like 1, separase)
- ETS2 (ETS proto-oncogene 2, transcription factor)
- ETV6 (ETS variant transcription factor 6)
- EVPL (envoplakin)
- FANCB (FA complementation group B)
- FLT3 (fms related receptor tyrosine kinase 3)
- G6PD (glucose-6-phosphate dehydrogenase)
- GATA1 (GATA binding protein 1)
- GLIS2 (GLIS family zinc finger 2)
- GP1BA (glycoprotein Ib platelet subunit alpha)
- HBG1 (hemoglobin subunit gamma 1)
- IL11 (interleukin 11)
- IL1A (interleukin 1 alpha)
- IL1B (interleukin 1 beta)
- IL2 (interleukin 2)
- IL3 (interleukin 3)
- IL6 (interleukin 6)
- IL6R (interleukin 6 receptor)
- ITGA2B (integrin subunit alpha 2b)
- ITGAL (integrin subunit alpha L)
- ITGAM (integrin subunit alpha M)
- ITGB3 (integrin subunit beta 3)
- JAK2 (Janus kinase 2)
- JAK3 (Janus kinase 3)
- KDM5A (lysine demethylase 5A)
- KMT2A (lysine methyltransferase 2A)
- LOC102724560 (cystathionine beta-synthase like)
- MAL (mal, T cell differentiation protein (MAL blood group))
- MECOM (MDS1 and EVI1 complex locus)
- MIR100HG (mir-100-let-7a-2-mir-125b-1 cluster host gene)
- MIR125B2 (microRNA 125b-2)
- MIR29A (microRNA 29a)
- MIR486-1 (microRNA 486-1)
- MIR99AHG (mir-99a-let-7c cluster host gene)
- MLLT10 (MLLT10 histone lysine methyltransferase DOT1L cofactor)
- MLLT3 (MLLT3 super elongation complex subunit)
- MNX1 (motor neuron and pancreas homeobox 1)
- MPL (MPL proto-oncogene, thrombopoietin receptor)
- MPO (myeloperoxidase)
- MRTFA (myocardin related transcription factor A)
- MSE (myelinating Schwann cell element)
- MYCN (MYCN proto-oncogene, bHLH transcription factor)
- MYH11 (myosin heavy chain 11)
- NCAM1 (neural cell adhesion molecule 1)
- NME1 (NME/NM23 nucleoside diphosphate kinase 1)
- NRAS (NRAS proto-oncogene, GTPase)
- NUP98 (nucleoporin 98 and 96 precursor)
- PDGFB (platelet derived growth factor subunit B)
- PF4 (platelet factor 4)
- PICALM (phosphatidylinositol binding clathrin assembly protein)
- PML (PML nuclear body scaffold)
- PRAME (PRAME nuclear receptor transcriptional regulator)
- PTEN (phosphatase and tensin homolog)
- PTPN4 (protein tyrosine phosphatase non-receptor type 4)
- RAP1A (RAP1A, member of RAS oncogene family)
- RBM15 (RNA binding motif protein 15)
- RBM6 (RNA binding motif protein 6)
- RBPJ (recombination signal binding protein for immunoglobulin kappa J region)
- RPS6KB1 (ribosomal protein S6 kinase B1)
- RUNX1 (RUNX family transcription factor 1)
- RUNX1T1 (RUNX1 partner transcriptional co-repressor 1)
- SCIN (scinderin)
- SH2D1A (SH2 domain containing 1A)
- SLC25A1 (solute carrier family 25 member 1)
- SLC35D4 (solute carrier family 35 member D4)
- SNAP91 (synaptosome associated protein 91)
- SPEN (spen family transcriptional repressor)
- SPHK1 (sphingosine kinase 1)
- SRF (serum response factor)
- SUMO3 (small ubiquitin like modifier 3)
- TEK (TEK receptor tyrosine kinase)
- TFRC (transferrin receptor)
- TGFB1 (transforming growth factor beta 1)
- THPO (thrombopoietin)
- TIRAP (TIR domain containing adaptor protein)
- TNC (tenascin C)
- TNFRSF11B (TNF receptor superfamily member 11b)
- TP53 (tumor protein p53)
- TRIB1 (tribbles pseudokinase 1)
- VDR (vitamin D receptor)
- ZNF587B (zinc finger protein 587B)
